# ZFHX2 (zinc finger homeobox 2)

Organism: Homo sapiens
Source: ChEA3, ARCHS4 co-expression library
Content: the 300 genes whose expression follows the factor's most closely across public RNA-seq samples

Co-expressed genes (300):
INA, MAP6, CNIH2, GPC2, CELF5, MAP1B, STMN2, ELAVL3, KIF5C, TUBA1A, MEX3A, UNCX, PHF21B, RPS15AP38, UCHL1, GAP43, DPYSL4, APC2, GDAP1L1, SBK1, TUBB2B, LINGO1, MAB21L3, STMN4, LHX2,
TTC3, ISLR2, ZFHX4, TCAF1, SRRM3, ANKRD13B, NOVA1, DDAH2, EFS, CRMP1, CTXN1, KIAA0408, DPYSL5, DPYSL3, NCAM1, KLHL35, LEMD1, CELF4, BRSK2, RPL17P25, PRR36, TTC9B, ELAVL4, AUTS2, GTF2IP1,
FAM133CP, DRC5, ANO8, SCRT1, SEPTIN3, PCDHA13, NDN, RBFOX2, GDF11, SSBP3, ZNF618, GNG3, LHX5, CCDC184, PGM5P2, CECR2, TMEM121B, MYT1, FAM171A2, DTX3, SYT5, JPH4, RND2, CELF3, NMNAT2,
HSD11B1L, ATCAY, ST8SIA2, MATCAP1, PCGF2, SOBP, NKAIN1, NHLH1, TPSG1, SCN3B, BASP1, NLGN2, CARMIL3, MAGED4B, MAPT, SEZ6L2, TUBB2A, SV2A, CELSR3, CACNB3, CPT1C, NFASC, SCRT2, TMSB15A, KIF21B,
GPM6A, CAMK2N2, MPP3, REEP2, SPINK9, DRAXIN, NPIPA3, GRIK5, ZSCAN18, POU2F2, KIAA1549, LENG9, CACNG7, ZNF48, SVBP, ATAT1, LRRC55, ARK2C, ZNF608, RPL17P37, GDI1, SMARCA4, RNFT2, UBE2QL1, MIDN,
DISP3, TBC1D3I, IGLON5, NACAD, PTH2, CELF6, BEX2, KALRN, GNAO1, ASIC1, SOX12, ZNF428, ADGRL1, TAGLN3, XKR4, CLIP3, HNRNPA1P40, FBLL1, EMX2, PAK3, ARHGEF9, NAT14, RIMS2, MAP2, NEDD8,
CACNG8, TRIM46, NAV1, NPIPB4, FZD3, MTCL3, GNG4, POU3F3, NSG1, FSD1, MSANTD3-TMEFF1, LY6H, INSM1, EBF3, GPR173, STMN3, MORN4, BARHL2, FNDC5, SMPD3, SERF1B, RUFY3, DALRD3, CACNA1A, MYT1L,
TMEM35A, RERE, EPB41L1, MARCKSL1, CHRNA4, KIF3A, FXYD6, BEX1, SINHCAFP3, AGPAT4, ELFN1, NSG2, CASTOR3P, CCDC112, SPATA7, GABRB3, HCN3, NCKAP5, TMEM169, LDOC1, CCDC136, TENM4, COPS9, DPF1, H3-3A,
SALL2, TTBK1, APLP1, STAG2, KIF3C, LUC7L3, GALNT8, ATP8A2, DLGAP4, IGF2BP2, CTNNA2, H3P6, HECW1, ANK3, PNMA8A, IFT27, CDH4, FAM227A, SPIRE2, RCOR2, RPS6KL1, NREP, CDK5R2, TUBAP2, NOVA2,
DCC, TMEM178B, MARK4, BSN, ARHGAP33, ARL10, PAK5, ADD2, IRGQ, SOX11, NUMBL, GPR153, TNRC6C, B3GAT1, ZIC1, ELAVL2, LRRIQ1, DYNLT2B, AMPH, PLEKHG4B, NIPSNAP1, FAXC, MROH7, ARVCF, ZC3H13,
STOX2, SRCIN1, PRRT2, PBX1, TCEAL5, RSPO3, OAZ2, DNMT3A, AFDN, MTND3P25, MDGA1, NPIPB6, CNTFR, HLA-V, AGAP1, PTOV1, MAGED4, SRRM4, BRINP1, WNK2, BPTF, FAM171A1, NBEA, CCDC88A, PNISR,
NINL, MAGEF1, IFT81, TUBB3, NEDD4, NKAIN4, GDF1, MEX3B, ZNF532, GAL3ST4, NPM1P40, PGM2L1, RTN1, JPT1, PCDH17, RPAIN, ABI2, ADAMTS13, AHDC1, CTNND2, ARL3, ZIC4, SLC4A8, TCEAL2, MLLT11
